Organism: Homo sapiens
Source: Enrichr library GO Biological Process 2026
Set type: genes annotated to a Gene Ontology biological process
Resource: http://www.geneontology.org/

Genes (123):
ABCA1, AIDA, AJUBA, ANKRA2, APOE, BAK1, BAX, BBC3, BBS10, BCL2L11, BID, BIK, BMF, BRK1, CD36, CDC42, CDC42EP2, CDH5, CLEC7A, CLU, CRYAB, CTNNBIP1, DAB2IP, DDX3X, DNAJC6,
EIF2AK2, EP300, FARP2, FBLIM1, FNIP1, FNIP2, GAK, GFAP, GNL3L, GSK3B, HCFC1, HCK, HDAC6, HJURP, HRK, HSF1, HSP90AA1, HSPA5, HSPA8, IAPP, ICE1, IFT54, INSM1, IRGM, ISL1,
KCNK13, KIF9, LAMP2, LATS1, LCMT1, LGALS3, LRRK2, MAPK15, MMP1, MMP3, MPP7, NAPA, NAPB, NCLN, NOP53, NRG1, OPRD1, OSBPL2, PARK7, PEX5, PINK1, PREB, PRKCZ, PTPN11, PYDC5,
RACK1, RAF1, RALB, RHOC, RIOK3, RNF4, SAR1A, SAR1B, SEC16A, SELP, SENP6, SEPTIN8, SH3GLB1, SLF1, SLF2, SORL1, SOST, SPIDR, SRC, STX1B, STXBP1, SUMO1, SVIP, SYK, TAL1,
TFIP11, TFRC, TGFB1, TGFBRAP1, TIRAP, TMC8, TNF, TPPP, TRABD2A, TRABD2B, TRAF2, TRAPPC12, UBLCP1, ULK1, VCP, VEGFA, VPS11, VPS16, VPS18, VPS33A, VPS39, VPS41, VPS8

Gene list: Regulation of Protein-Containing Complex Assembly (GO:0043254)
